microRNA set: mir-1307
Organism: Homo sapiens
Source: miEAA, miRBase Family precursor

microRNAs (1):
hsa-mir-1307
